Organism: Homo sapiens
Source: Enrichr library huMAP
Set type: proteins that physically interact with the named protein or belong to its complex
Resource: http://proteincomplexes.org/

Genes (72):
EIF1AX FAU G3BP1 H1-2 NPM1 PA2G4 PES1 RACK1 RPL10 RPL10A RPL10L RPL11 RPL12 RPL13 RPL13A RPL14 RPL15 RPL18 RPL18A RPL19 RPL21 RPL22 RPL23 RPL23A RPL24
RPL26 RPL27 RPL27A RPL3 RPL30 RPL31 RPL32 RPL34 RPL35 RPL36 RPL36AL RPL37A RPL4 RPL6 RPL7 RPL7A RPL8 RPL9 RPLP0 RPLP1 RPLP2 RPS10 RPS11 RPS12 RPS13
RPS14 RPS15A RPS16 RPS18 RPS19 RPS20 RPS23 RPS25 RPS26 RPS27 RPS27A RPS29 RPS3 RPS3A RPS4X RPS5 RPS6 RPS7 RPS8 RPS9 RPSA SRPK1

Gene list: RPL38
